# Gm16725

Organism: Mus musculus
Source: miEAA, NPInter mature

microRNAs (4):
- mmu-miR-136-5p
- mmu-miR-199a-5p
- mmu-miR-199b-5p
- mmu-miR-452-3p
